Signature: StemCell_Tondreau08_58genes
Species: Homo sapiens
Database: GeneSigDB
Description: Table 2a: List of genes detected by microarray analysis and modification of their expression after neurogenic differentiation (undifferentiated versus differentiated MSC)
Tissue: Stem Cell
Study organism: Human
Platform: affy_U133Plus2
Source paper: PMID 18405367, Table2a1

Genes (52):
- CLCN3 (Cl-/H+ antiporter 3)
- AREG (amphiregulin)
- GALNT15 (polypeptide N-acetylgalactosaminyltransferase 15)
- CDK5RAP2 (CDK5 regulatory subunit associated protein 2)
- KCNK1 (potassium two pore domain channel subfamily K member 1)
- KCNJ8 (potassium inwardly rectifying channel subfamily J member 8)
- SYNCRIP (synaptotagmin binding cytoplasmic RNA interacting protein)
- MOXD1 (monooxygenase DBH like 1)
- SLC7A8 (solute carrier family 7 member 8)
- BMP6 (bone morphogenetic protein 6)
- ACSL4 (acyl-CoA synthetase long chain family member 4)
- KCNG1 (potassium voltage-gated channel modifier subfamily G member 1)
- ARHGAP6 (Rho GTPase activating protein 6)
- ACSL3 (acyl-CoA synthetase long chain family member 3)
- FASN (fatty acid synthase)
- FGF7 (fibroblast growth factor 7)
- GABARAPL1 (GABA type A receptor associated protein like 1)
- AKR1C1 (aldo-keto reductase family 1 member C1)
- LAMA3 (laminin subunit alpha 3)
- GOLT1B (golgi transport 1B)
- LRP8 (LDL receptor related protein 8)
- IGFBP4 (insulin like growth factor binding protein 4)
- SOCS2 (suppressor of cytokine signaling 2)
- SLC22A17 (solute carrier family 22 member 17)
- NEGR1 (neuronal growth regulator 1)
- BASP1 (brain abundant membrane attached signal protein 1)
- LYNX1 (Ly6/neurotoxin 1)
- SMPD1 (sphingomyelin phosphodiesterase 1)
- GRIA3 (glutamate ionotropic receptor AMPA type subunit 3)
- KCNJ15 (potassium inwardly rectifying channel subfamily J member 15)
- ETV1 (ETS variant transcription factor 1)
- SFRP1 (secreted frizzled related protein 1)
- PLD1 (phospholipase D1)
- CASK (calcium/calmodulin dependent serine protein kinase)
- GCLM (glutamate-cysteine ligase modifier subunit)
- CTTN (cortactin)
- PMCH (pro-melanin concentrating hormone)
- NETO2 (neuropilin and tolloid like 2)
- EPHA4 (EPH receptor A4)
- SYTL4 (synaptotagmin like 4)
- NRP2 (neuropilin 2)
- SNCAIP (synuclein alpha interacting protein)
- ITM2B (integral membrane protein 2B)
- KCNJ2 (potassium inwardly rectifying channel subfamily J member 2)
- PENK (proenkephalin)
- BDNF (brain derived neurotrophic factor)
- SLC16A4 (solute carrier family 16 member 4)
- SLC16A6 (solute carrier family 16 member 6)
- PDE4B (phosphodiesterase 4B)
- GFPT2 (glutamine--fructose-6-phosphate transaminase 2)
- PCSK1 (proprotein convertase subtilisin/kexin type 1)
- FKBP7 (FKBP prolyl isomerase 7)
